Organism: Homo sapiens
Source: Harmonizome dataset COSMIC Cell Line Gene Mutation Profiles
Set type: cell line
Association: gene-cell line associations by mutation of gene in cell line
Measurement: gene mutation by data aggregation

Genes (335):
USP29 TP53INP2 MS4A12 DNAH14 CCDC85B TNRC6C MAN2B2 PPP1R9A WDR62 THBS4 LRRC8A MYBBP1A BTBD8 UAP1L1 AUTS2 FYN EGFR SLC11A2 C4BPA IFNGR1 EEA1 MOB3A IL22 NPR2 DBF4
DRC9 SDK2 SPNS1 EID1 GSN ODF2 SYTL2 OSBPL11 TMEM26 TYR KRT18 TEP1 HYDIN LAMA5 OR6C2 IL17RC GCNA FBN3 ACOT11 LILRA4 OR7G3 METRN ARPP21 GRXCR2 COL6A3
CSH2 GPR153 CEP85 AFAP1 OR2G6 H2AC11 TRIM6 APOB TRAK1 UGT1A4 PLA2R1 DPM1 SLC26A1 CSMD2 PGBD4 STX16 PACSIN1 SOX13 TBXAS1 SHANK1 ENTPD6 TDRD5 TOR2A PTGER1 RPGR
STAT3 OR7A2P LEFTY2 CYP19A1 CARMIL2 SLC22A9 MCTP2 KAT5 ISM1 DCDC1 TTC12 AMER1 DENND4A TMPRSS11E OXTR UBXN6 HEXA NBEAL2 OR51Q1 UBE2U RXFP1 SHROOM2 KCNK9 CACNA1I LEO1
TPSB2 CELSR3 MRS2 UGT2B10 GCC2 MUC4 KMT2D ZSCAN20 KRT4 PCDHB6 ZSWIM2 NIPBL XIRP1 KBTBD2 SRFBP1 PRPF38A OR6C74 SBK2 SEC24C FRG2C AOX1 MYO3B HLA-B FREM2 STAU1
SLC4A7 SLC25A23 PLEKHN1 SH3BP4 SLC2A6 FRMPD3 KIF1A UMOD RXRB PTHLH ZNF765 AGBL2 ZC3H7B MAN2C1 EML3 RNGTT UBR4 KIF22 SMPDL3B MPDU1 EBF3 RRBP1 KCTD16 CYP2S1 LRBA
KMT2A PLXNB1 TSPYL4 USP9Y SLC1A4 HJV MRPL19 KIF16B DSCAM ENPP3 PRKX SBNO1 CCT2 GSR RTL8A CD2AP PIWIL3 IAH1 PES1 OR4C3 PNPLA6 CDK5RAP2 KIF21A CPA1 AKAP8
HYKK LCE1E DNMT3A CIT SH3RF1 KAT14 BEGAIN TMEM45B ITGB7 OR2T33 IRF4 MYO7A SCYL2 UGGT2 COL7A1 EPPK1 NCKAP5 ASB15 GOLM2 SEL1L3 KLC2 TLE2 ARHGAP28 EYA1 FAM135A
EDN3 ESM1 MAMDC2 DNAI2 GRIK4 PRR14L PTPRG OR51B2 THG1L NTN4 TUBA3C PATJ FMO4 CTSB MPZL3 VWF SELENOM RHPN2 HLA-C PTPN5 SLITRK6 TYW5 SLC47A1 TP53 BSN
SULT1A2 ARMC9 SNX29 THSD7A VANGL2 KRT6B HDX MAP3K4 TRIM23 DYRK1A PAN3 F13A1 ZNF462 SYNGR4 TP53RK CCDC47 MUC20 BRSK2 KMT2C PCM1 MTR MYT1L DOCK9 OR2Z1 LENG8
QRICH2 OR1J4 MIR497HG CES2 GRM2 CCHCR1 BEND2 LAMA1 CEBPG CNTN2 TRIM6-TRIM34 NLRC3 MGAM NCOA6 SCN10A VPS39 APPL1 ANAPC1 SCFD2 DMWD ANP32CP ZFYVE26 KTI12 HSPD1 BOK
MEI1 KRT6C FIBIN NR2F2 SLC38A9 UNC5B MYH2 SCO2 CSMD3 IGSF8 SLC26A3 EGFL7 RBM44 CTR9 GART CLTRN DIDO1 CHD7 LRRFIP1 GALE DOCK6 KRT73 PARG DENND2A OR13C3
WDR7 ABAT VTI1A PPAT MYO1G TOPBP1 KIAA1671 BCKDHA TDRD12 ADAMTSL2 ZNRF4 DRP2 PCDHGA1 RASA3 CAVIN2 ALOX12 MAP10 DOCK3 MUTYH SHD KAT6B TIE1 KIR3DL2 CYFIP1 INPP5B
RALYL COG5 EBP OR5W2 MMP17 LAMA3 SMARCE1 PHIP SLC22A8 BICDL1

Gene set: SF268
